odorant binding (GO:0005549)
Mus musculus, miEAA, GO Annotations indirect mature

microRNAs (64):
mmu-miR-3088-3p, mmu-miR-466p-5p, mmu-let-7i-5p, mmu-miR-1187, mmu-let-7a-5p, mmu-miR-331-3p, mmu-miR-130a-3p, mmu-miR-467a-5p, mmu-miR-202-3p, mmu-miR-98-5p, mmu-miR-486a-5p, mmu-miR-679-3p, mmu-let-7g-5p, mmu-let-7c-5p, mmu-let-7b-5p, mmu-miR-325-3p, mmu-miR-694, mmu-miR-1961, mmu-miR-677-5p, mmu-miR-466k, mmu-miR-467b-5p, mmu-miR-1199-5p, mmu-miR-3082-5p, mmu-miR-302d-3p, mmu-miR-467h,
mmu-miR-302b-3p, mmu-miR-466i-5p, mmu-let-7e-5p, mmu-miR-1894-5p, mmu-miR-463-3p, mmu-miR-466e-5p, mmu-miR-669f-3p, mmu-miR-1931, mmu-miR-693-5p, mmu-miR-294-3p, mmu-miR-378b, mmu-miR-290a-3p, mmu-miR-291b-3p, mmu-miR-151-3p, mmu-miR-467c-5p, mmu-miR-466d-5p, mmu-let-7d-5p, mmu-miR-1a-3p, mmu-miR-302a-3p, mmu-miR-466a-5p, mmu-miR-292a-3p, mmu-miR-1933-5p, mmu-miR-467d-5p, mmu-miR-5116, mmu-miR-486b-5p,
mmu-miR-291a-3p, mmu-miR-328-3p, mmu-miR-5123, mmu-miR-206-3p, mmu-let-7f-5p, mmu-miR-301b-3p, mmu-miR-466l-5p, mmu-miR-433-3p, mmu-miR-130b-3p, mmu-miR-301a-3p, mmu-miR-721, mmu-miR-295-3p, mmu-miR-467e-5p, mmu-miR-1949
